# inositol monophosphate phosphatase activity

Organism: Aspergillus nidulans FGSC A4
Source: Gene Ontology annotations
Aspect: molecular function
Evidence codes: IEA electronic annotation

Catalysis of the reaction: myo-inositol phosphate + H2O = myo-inositol + phosphate.

Genes annotated directly (1):
- qutG: enables, IEA

Identifier: GO:0052834
Parent terms: is a inositol phosphate phosphatase activity
Child terms with annotated genes: inositol monophosphate 1-phosphatase activity (1)
